Organism: Homo sapiens
Source: Enrichr library Rare Diseases GeneRIF Gene Lists
Set type: genes associated with a disease
Resource: https://www.ncbi.nlm.nih.gov/gene/about-generif

Genes (113):
- VHL (von Hippel-Lindau tumor suppressor)
- BRMS1 (BRMS1 transcriptional repressor and anoikis regulator)
- TSG101 (tumor susceptibility 101)
- CD82 (CD82 molecule)
- MYB (MYB proto-oncogene, transcription factor)
- SERPINB5 (serpin family B member 5)
- ABCA1 (ATP binding cassette subfamily A member 1)
- MTOR (mechanistic target of rapamycin kinase)
- MMP9 (matrix metallopeptidase 9)
- VEGFC (vascular endothelial growth factor C)
- BSG (basigin (Ok blood group))
- HSP90B1 (heat shock protein 90 beta family member 1)
- MMP2 (matrix metallopeptidase 2)
- ARG1 (arginase 1)
- FHIT (fragile histidine triad diadenosine triphosphatase)
- PIK3CG (phosphatidylinositol-4,5-bisphosphate 3-kinase catalytic subunit gamma)
- IGF2BP3 (insulin like growth factor 2 mRNA binding protein 3)
- HMGA2 (high mobility group AT-hook 2)
- S100A8 (S100 calcium binding protein A8)
- S1PR1 (sphingosine-1-phosphate receptor 1)
- MACC1 (MET transcriptional regulator MACC1)
- CDKN2A (cyclin dependent kinase inhibitor 2A)
- MUC5AC (mucin 5AC, oligomeric mucus/gel-forming)
- LGALS3 (galectin 3)
- KNG1 (kininogen 1)
- RUNX3 (RUNX family transcription factor 3)
- CR1 (complement C3b/C4b receptor 1 (Knops blood group))
- IL6 (interleukin 6)
- ABCG8 (ATP binding cassette subfamily G member 8)
- VEGFA (vascular endothelial growth factor A)
- SOAT2 (sterol O-acyltransferase 2)
- CFTR (CF transmembrane conductance regulator)
- MIR33A (microRNA 33a)
- FCGBP (Fc gamma binding protein)
- HAMP (hepcidin antimicrobial peptide)
- TFF1 (trefoil factor 1)
- CLDN2 (claudin 2)
- EPCAM (epithelial cell adhesion molecule)
- MAPK1 (mitogen-activated protein kinase 1)
- MUC1 (mucin 1, cell surface associated)
- HIF1A (hypoxia inducible factor 1 subunit alpha)
- PSCA (prostate stem cell antigen)
- KRT18 (keratin 18)
- CD9 (CD9 molecule)
- MYBL2 (MYB proto-oncogene like 2)
- KRT7 (keratin 7)
- EGFR (epidermal growth factor receptor)
- TFPI (tissue factor pathway inhibitor)
- RAF1 (Raf-1 proto-oncogene, serine/threonine kinase)
- FAS (Fas cell surface death receptor)
- RASSF1 (Ras association domain family member 1)
- ABCB1 (ATP binding cassette subfamily B member 1)
- OCLN (occludin)
- TNFRSF6B (TNF receptor superfamily member 6b)
- BDKRB2 (bradykinin receptor B2)
- ANXA3 (annexin A3)
- MTA1 (metastasis associated 1)
- FGFR4 (fibroblast growth factor receptor 4)
- ANXA1 (annexin A1)
- CCND1 (cyclin D1)
- TERF1 (telomeric repeat binding factor 1)
- BAX (BCL2 associated X, apoptosis regulator)
- WIF1 (Wnt inhibitory factor 1)
- NT5E (5'-nucleotidase ecto)
- CDX2 (caudal type homeobox 2)
- ABCB4 (ATP binding cassette subfamily B member 4)
- VEGFD (vascular endothelial growth factor D)
- POU5F1 (POU class 5 homeobox 1)
- FASLG (Fas ligand)
- CXCL16 (C-X-C motif chemokine ligand 16)
- TP53 (tumor protein p53)
- TINF2 (TERF1 interacting nuclear factor 2)
- TJP1 (tight junction protein 1)
- ERP29 (endoplasmic reticulum protein 29)
- MSI1 (musashi RNA binding protein 1)
- MMP14 (matrix metallopeptidase 14)
- HLA-DRB1 (major histocompatibility complex, class II, DR beta 1)
- CLDN1 (claudin 1)
- BBC3 (BCL2 binding component 3)
- BDNF (brain derived neurotrophic factor)
- CCN2 (cellular communication network factor 2)
- TWIST1 (twist family bHLH transcription factor 1)
- SPINK1 (serine peptidase inhibitor Kazal type 1)
- NDC80 (NDC80 kinetochore complex component)
- MAPK3 (mitogen-activated protein kinase 3)
- PEG10 (paternally expressed 10)
- MCM2 (minichromosome maintenance complex component 2)
- TERT (telomerase reverse transcriptase)
- KRT20 (keratin 20)
- S100A9 (S100 calcium binding protein A9)
- ANXA2 (annexin A2)
- PTGS2 (prostaglandin-endoperoxide synthase 2)
- MCAM (melanoma cell adhesion molecule)
- CDO1 (cysteine dioxygenase type 1)
- BMPR1A (bone morphogenetic protein receptor type 1A)
- ID4 (inhibitor of DNA binding 4)
- HPSE (heparanase)
- MTDH (metadherin)
- PROM1 (prominin 1)
- REG1B (regenerating family member 1 beta)
- CDC6 (cell division cycle 6)
- TGFB1 (transforming growth factor beta 1)
- ABCG5 (ATP binding cassette subfamily G member 5)
- POT1 (protection of telomeres 1)
- RB1 (RB transcriptional corepressor 1)
- CDH1 (cadherin 1)
- HTATIP2 (HIV-1 Tat interactive protein 2)
- EPHA7 (EPH receptor A7)
- KIT (KIT proto-oncogene, receptor tyrosine kinase)
- GDF9 (growth differentiation factor 9)
- KISS1 (KiSS-1 metastasis suppressor)
- ALDH1A1 (aldehyde dehydrogenase 1 family member A1)
- TLR4 (toll like receptor 4)

Set: Cholecystitis
